Organism: Homo sapiens
Source: Probes & Drugs

Targets (12):
- SIGMAR1 (sigma receptor chaperone 1): biochemical pActivity 6.4; cellular pActivity 5.96
- GRIN2A (glutamate ionotropic receptor NMDA type subunit 2A): biochemical pActivity 5.46
- KMT2A (lysine methyltransferase 2A): biochemical pActivity 4.5
- GRIN1 (glutamate ionotropic receptor NMDA type subunit 1): biochemical pActivity 5.46
- GRIN2D (glutamate ionotropic receptor NMDA type subunit 2D): biochemical pActivity 5.46
- GRIN2B (glutamate ionotropic receptor NMDA type subunit 2B): biochemical pActivity 5.46
- LMNA (lamin A/C): biochemical pActivity 6.2
- SLC6A2 (solute carrier family 6 member 2): cellular pActivity 5.94
- GRIN2C (glutamate ionotropic receptor NMDA type subunit 2C): biochemical pActivity 5.46
- CYP2D6 (cytochrome P450 family 2 subfamily D member 6 (gene/pseudogene)): cellular pActivity 5.46
- GRIN3B (glutamate ionotropic receptor NMDA type subunit 3B): biochemical pActivity 5.46
- GRIN3A (glutamate ionotropic receptor NMDA type subunit 3A): biochemical pActivity 5.46

Compound: Diphenylguanidine
